Organism: Homo sapiens
Source: Enrichr library huMAP
Set type: proteins that physically interact with the named protein or belong to its complex
Resource: http://proteincomplexes.org/

Genes (9):
DAP3, MRPS21, MRPS22, MRPS25, MRPS28, MRPS33, MRPS35, MRPS7, MRPS9

Set: MRPS27
